CPNE8
Homo sapiens, miEAA, miRTarBase mature

microRNAs (5):
- hsa-miR-8485
- hsa-miR-30a-5p
- hsa-miR-4719
- hsa-miR-16-5p
- hsa-miR-124-3p
